mitochondrial mRNA catabolic process
Gallus gallus, Gene Ontology annotations

The chemical reactions and pathways resulting in the breakdown of mRNA transcribed from the mitochondrial genome and occurring in the mitochondrion.

Identifier: GO:0000958
Parent terms: is a mitochondrial RNA catabolic process; is a mRNA catabolic process
Child terms with annotated genes: mitochondrial mRNA surveillance (1)
Aspect: biological process
Evidence codes: IBA biological aspect of ancestor; IEA electronic annotation; ISS sequence or structural similarity

Genes annotated directly (3):
- PDE12 (phosphodiesterase 12): involved in, IEA
- PNPT1 (polyribonucleotide nucleotidyltransferase 1): involved in, IBA; IEA
- SUPV3L1 (Suv3 like RNA helicase): involved in, IEA; ISS
